# gamma-glutamylcyclotransferase

Organism: Homo sapiens
Source: Harmonizome dataset GAD Gene-Disease Associations
Set type: disease
Association: gene-disease associations curated from genetic association studies
Measurement: genetic association by data aggregation from genome-wide association and other genetic association studies

disease cluster belonging to disease group metabolic (Genetic Association Database)

Genes (10):
LOC400682 GALNT17 GALC SAXO6 ZNF804B PTPRK SV2C ESRRG XRCC2 PAK3
